GO term: synaptic transmission, serotonergic
Species: Mus musculus
Database: Gene Ontology annotations
Description: The vesicular release of serotonin from a presynapse, across a chemical synapse, the subsequent activation of serotonin receptors at the postsynapse of a target cell (neuron, muscle, or secretory cell) and the effects of this activation on the postsynaptic membrane potential and ionic composition of the postsynaptic cytosol. This process encompasses both spontaneous and evoked release of neurotransmitter and all parts of synaptic vesicle exocytosis. Evoked transmission starts with the arrival of an action potential at the presynapse.
Identifier: GO:0099153
Synonyms: serotonergic synaptic transmission
Parent terms: is a chemical synaptic transmission
Aspect: biological process
Evidence codes: IMP mutant phenotype

Genes annotated directly (1):
- Celf6 (CUGBP, Elav-like family member 6): acts upstream of or within, IMP (part of synaptic transmission, serotonergic; occurs in brain) PMID:23407934
